# CEFTOLOZANE

Organism: Homo sapiens
Source: Probes & Drugs

Targets (9):
- DACB: inhibitor; drug target
- PBPC: inhibitor
- MRDA: inhibitor
- MRCA: inhibitor; drug target
- DACC: inhibitor; drug target
- PBPB: inhibitor
- MRCB: inhibitor; drug target
- FTSI: inhibitor; drug target
- DACA: inhibitor; drug target
